negative regulation of hippo signaling (GO:0035331)
Drosophila melanogaster, FlyEnrichr library GO Biological Process GeneRIF Predicted zscore

Set type: genes predicted for the term from their co-expression with genes already linked to it

Genes (14):
Sym dx Lam fs(1)h rod Vang aop Wnt5 Src42A Spc105R kto Ge-1 pds5 cnk
